# mRNA catabolic process (GO:0006402)

Organism: Homo sapiens
Source: miEAA, GO Annotations indirect mature

microRNAs (578):
hsa-miR-888-3p, hsa-miR-122-5p, hsa-miR-23a-5p, hsa-miR-5088-3p, hsa-miR-4680-5p, hsa-miR-149-3p, hsa-miR-6834-3p, hsa-miR-675-5p, hsa-miR-3646, hsa-miR-454-3p, hsa-miR-4638-5p, hsa-miR-548d-3p, hsa-miR-513a-5p, hsa-miR-6811-5p, hsa-miR-125b-5p, hsa-miR-3622a-3p, hsa-miR-188-3p, hsa-miR-548am-3p, hsa-miR-33a-3p, hsa-miR-5589-3p, hsa-miR-23a-3p, hsa-miR-6821-3p, hsa-miR-2278, hsa-miR-4709-5p, hsa-miR-6817-5p,
hsa-miR-3672, hsa-miR-652-5p, hsa-miR-330-5p, hsa-miR-23b-3p, hsa-miR-6127, hsa-miR-34a-5p, hsa-miR-548c-3p, hsa-miR-6501-5p, hsa-miR-31-3p, hsa-miR-4466, hsa-miR-6734-3p, hsa-miR-516b-5p, hsa-miR-4715-3p, hsa-miR-7113-5p, hsa-miR-1304-3p, hsa-let-7a-5p, hsa-miR-1276, hsa-miR-520a-5p, hsa-miR-5700, hsa-miR-19a-3p, hsa-miR-340-5p, hsa-miR-3174, hsa-miR-4757-5p, hsa-miR-548ac, hsa-miR-4717-3p,
hsa-miR-660-3p, hsa-miR-520d-3p, hsa-miR-2115-5p, hsa-miR-619-5p, hsa-miR-130b-5p, hsa-miR-3652, hsa-miR-192-3p, hsa-miR-6778-3p, hsa-miR-4510, hsa-miR-130b-3p, hsa-miR-1207-5p, hsa-miR-670-3p, hsa-miR-4312, hsa-miR-6807-5p, hsa-miR-5189-3p, hsa-miR-3164, hsa-miR-6890-3p, hsa-miR-5703, hsa-miR-516b-3p, hsa-miR-6888-5p, hsa-miR-4728-5p, hsa-miR-1236-5p, hsa-miR-466, hsa-miR-6077, hsa-miR-5582-3p,
hsa-miR-6741-3p, hsa-miR-3934-5p, hsa-miR-101-3p, hsa-miR-942-3p, hsa-miR-548bb-3p, hsa-miR-6865-3p, hsa-miR-296-3p, hsa-miR-616-5p, hsa-miR-6506-5p, hsa-miR-4252, hsa-miR-497-5p, hsa-miR-587, hsa-miR-548g-5p, hsa-miR-6752-3p, hsa-miR-6730-3p, hsa-miR-3135b, hsa-miR-7106-3p, hsa-miR-4746-3p, hsa-miR-6130, hsa-miR-4634, hsa-miR-6893-3p, hsa-miR-512-5p, hsa-miR-181d-5p, hsa-miR-6780b-5p, hsa-miR-129-5p,
hsa-miR-3155b, hsa-miR-7160-5p, hsa-miR-6866-5p, hsa-miR-330-3p, hsa-miR-20b-5p, hsa-miR-184, hsa-miR-2681-3p, hsa-miR-512-3p, hsa-miR-181a-5p, hsa-miR-1321, hsa-miR-3667-3p, hsa-miR-4639-3p, hsa-miR-24-3p, hsa-miR-16-5p, hsa-miR-3173-3p, hsa-miR-6749-3p, hsa-miR-548au-3p, hsa-miR-5680, hsa-miR-302d-5p, hsa-miR-4691-5p, hsa-miR-6887-3p, hsa-miR-5589-5p, hsa-miR-664a-3p, hsa-miR-516a-3p, hsa-miR-382-3p,
hsa-miR-27a-3p, hsa-miR-8063, hsa-miR-137-3p, hsa-miR-4667-3p, hsa-miR-1306-5p, hsa-miR-3692-5p, hsa-miR-7978, hsa-miR-370-3p, hsa-miR-186-3p, hsa-miR-6516-3p, hsa-miR-22-3p, hsa-miR-548aq-3p, hsa-miR-1277-5p, hsa-miR-6735-3p, hsa-miR-4472, hsa-miR-193b-3p, hsa-miR-6764-5p, hsa-miR-6760-5p, hsa-miR-362-3p, hsa-miR-4516, hsa-miR-383-3p, hsa-miR-132-3p, hsa-miR-764, hsa-miR-627-3p, hsa-miR-302d-3p,
hsa-miR-570-3p, hsa-miR-4513, hsa-miR-346, hsa-miR-760, hsa-miR-6499-3p, hsa-miR-1468-3p, hsa-miR-378a-5p, hsa-miR-548aw, hsa-miR-6722-5p, hsa-miR-6832-3p, hsa-miR-3175, hsa-miR-4665-5p, hsa-miR-124-3p, hsa-miR-3612, hsa-miR-6883-5p, hsa-miR-665, hsa-miR-8081, hsa-miR-4539, hsa-miR-4700-3p, hsa-miR-3674, hsa-miR-153-5p, hsa-miR-96-3p, hsa-miR-1296-5p, hsa-miR-125a-3p, hsa-miR-4756-5p,
hsa-miR-6847-3p, hsa-miR-4262, hsa-miR-6864-3p, hsa-miR-7702, hsa-miR-6073, hsa-miR-4330, hsa-miR-150-5p, hsa-miR-92b-3p, hsa-miR-20a-5p, hsa-miR-1286, hsa-miR-25-3p, hsa-miR-7157-5p, hsa-miR-15b-5p, hsa-miR-92a-2-5p, hsa-miR-4635, hsa-miR-1226-3p, hsa-miR-6514-3p, hsa-miR-6829-3p, hsa-miR-3118, hsa-miR-1299, hsa-miR-6744-3p, hsa-miR-425-3p, hsa-miR-6891-5p, hsa-miR-451b, hsa-miR-6783-3p,
hsa-miR-484, hsa-miR-300, hsa-miR-4456, hsa-miR-7111-5p, hsa-miR-520d-5p, hsa-miR-640, hsa-miR-4772-3p, hsa-miR-485-5p, hsa-miR-6794-3p, hsa-miR-449a, hsa-miR-6783-5p, hsa-miR-15a-5p, hsa-miR-6792-3p, hsa-miR-372-3p, hsa-miR-34c-5p, hsa-miR-3662, hsa-miR-4487, hsa-miR-1295a, hsa-miR-4763-3p, hsa-miR-4745-5p, hsa-miR-548f-5p, hsa-miR-520b-3p, hsa-miR-4430, hsa-miR-148b-3p, hsa-miR-6731-5p,
hsa-miR-873-5p, hsa-miR-423-3p, hsa-miR-3121-3p, hsa-miR-4726-3p, hsa-miR-1976, hsa-miR-302a-3p, hsa-miR-6507-5p, hsa-miR-496, hsa-miR-27b-3p, hsa-miR-6134, hsa-miR-6721-5p, hsa-miR-6828-3p, hsa-miR-5089-5p, hsa-miR-106a-3p, hsa-miR-6840-3p, hsa-miR-6507-3p, hsa-miR-4739, hsa-miR-320a-3p, hsa-miR-6131, hsa-miR-624-3p, hsa-miR-548h-3p, hsa-miR-371a-5p, hsa-miR-548z, hsa-miR-5003-3p, hsa-miR-3613-3p,
hsa-miR-134-5p, hsa-miR-301b-3p, hsa-miR-6791-3p, hsa-miR-128-3p, hsa-miR-1291, hsa-miR-671-5p, hsa-miR-29a-3p, hsa-miR-6822-5p, hsa-miR-6870-5p, hsa-miR-520e-3p, hsa-miR-1827, hsa-miR-424-5p, hsa-miR-1260a, hsa-miR-4439, hsa-miR-373-3p, hsa-miR-4270, hsa-miR-6770-5p, hsa-miR-4704-3p, hsa-miR-485-3p, hsa-miR-4782-5p, hsa-miR-7112-5p, hsa-miR-186-5p, hsa-miR-504-3p, hsa-miR-5010-5p, hsa-miR-149-5p,
hsa-miR-586, hsa-miR-197-3p, hsa-miR-650, hsa-miR-3160-3p, hsa-miR-520a-3p, hsa-miR-3692-3p, hsa-miR-1470, hsa-miR-548x-5p, hsa-miR-331-3p, hsa-miR-6793-5p, hsa-miR-449b-5p, hsa-miR-302e, hsa-miR-744-5p, hsa-miR-378a-3p, hsa-miR-4727-5p, hsa-miR-4424, hsa-miR-767-3p, hsa-miR-1178-3p, hsa-miR-18a-5p, hsa-miR-6754-5p, hsa-miR-6843-3p, hsa-miR-326, hsa-miR-323b-3p, hsa-miR-371b-3p, hsa-miR-4279,
hsa-miR-603, hsa-miR-221-3p, hsa-miR-4795-3p, hsa-miR-144-3p, hsa-miR-4255, hsa-miR-1825, hsa-miR-329-3p, hsa-miR-6873-5p, hsa-miR-181b-5p, hsa-miR-4646-5p, hsa-miR-6878-3p, hsa-miR-888-5p, hsa-miR-155-5p, hsa-miR-7-1-3p, hsa-miR-744-3p, hsa-miR-6849-3p, hsa-miR-4438, hsa-miR-1915-3p, hsa-miR-136-3p, hsa-miR-3180-5p, hsa-miR-569, hsa-miR-4722-3p, hsa-miR-524-5p, hsa-miR-548j-3p, hsa-miR-6845-3p,
hsa-miR-6511b-5p, hsa-miR-6811-3p, hsa-miR-551b-5p, hsa-miR-6756-3p, hsa-miR-18a-3p, hsa-miR-4295, hsa-miR-17-5p, hsa-miR-548aj-5p, hsa-miR-937-5p, hsa-miR-4695-5p, hsa-miR-3929, hsa-miR-23c, hsa-miR-4290, hsa-miR-6853-3p, hsa-miR-199a-5p, hsa-miR-4731-5p, hsa-miR-498-5p, hsa-miR-107, hsa-miR-4685-5p, hsa-miR-5571-5p, hsa-miR-302c-3p, hsa-miR-4765, hsa-miR-6838-5p, hsa-miR-4685-3p, hsa-miR-1307-3p,
hsa-miR-4496, hsa-miR-4282, hsa-miR-106b-5p, hsa-miR-6836-3p, hsa-miR-5007-3p, hsa-miR-6793-3p, hsa-miR-130a-3p, hsa-miR-143-5p, hsa-miR-381-3p, hsa-miR-548at-5p, hsa-miR-583, hsa-miR-4740-3p, hsa-miR-3622b-3p, hsa-miR-6893-5p, hsa-miR-410-3p, hsa-miR-452-3p, hsa-miR-1260b, hsa-miR-5582-5p, hsa-let-7b-5p, hsa-miR-361-5p, hsa-miR-1909-5p, hsa-miR-4481, hsa-miR-6865-5p, hsa-miR-877-5p, hsa-miR-219b-3p,
hsa-miR-7977, hsa-miR-877-3p, hsa-miR-7162-5p, hsa-miR-8079, hsa-miR-4469, hsa-miR-95-5p, hsa-miR-7151-3p, hsa-miR-30d-5p, hsa-miR-6790-3p, hsa-miR-421, hsa-miR-324-3p, hsa-miR-8085, hsa-miR-373-5p, hsa-miR-1184, hsa-miR-4769-3p, hsa-miR-595, hsa-miR-4778-5p, hsa-miR-579-3p, hsa-miR-136-5p, hsa-miR-4719, hsa-miR-526b-3p, hsa-miR-5588-3p, hsa-miR-8055, hsa-miR-4317, hsa-miR-4789-5p,
hsa-miR-4686, hsa-miR-4768-3p, hsa-miR-3666, hsa-miR-5193, hsa-miR-4781-5p, hsa-miR-4781-3p, hsa-miR-6808-5p, hsa-miR-519d-3p, hsa-miR-5689, hsa-miR-6720-5p, hsa-miR-6129, hsa-miR-203b-3p, hsa-miR-106a-5p, hsa-miR-6512-3p, hsa-miR-339-5p, hsa-miR-3156-3p, hsa-miR-6848-3p, hsa-miR-146b-5p, hsa-miR-1288-5p, hsa-miR-26b-5p, hsa-miR-335-5p, hsa-miR-4682, hsa-miR-10b-5p, hsa-miR-1237-3p, hsa-miR-323a-3p,
hsa-miR-23b-5p, hsa-miR-615-3p, hsa-miR-4490, hsa-miR-17-3p, hsa-miR-183-5p, hsa-miR-302f, hsa-miR-1292-5p, hsa-miR-93-5p, hsa-miR-578, hsa-miR-214-5p, hsa-miR-1-3p, hsa-miR-513b-3p, hsa-miR-198, hsa-miR-4722-5p, hsa-miR-3663-5p, hsa-miR-4501, hsa-miR-6855-3p, hsa-miR-6509-3p, hsa-miR-921, hsa-miR-5009-3p, hsa-miR-3119, hsa-miR-3136-5p, hsa-miR-3155a, hsa-miR-627-5p, hsa-miR-4524a-3p,
hsa-miR-6079, hsa-miR-940, hsa-miR-4271, hsa-miR-4299, hsa-miR-10a-5p, hsa-miR-3167, hsa-miR-876-5p, hsa-miR-3163, hsa-miR-324-5p, hsa-miR-652-3p, hsa-miR-4493, hsa-miR-302b-3p, hsa-miR-1343-3p, hsa-miR-148a-3p, hsa-miR-4284, hsa-miR-6126, hsa-miR-4294, hsa-miR-181c-5p, hsa-miR-582-5p, hsa-miR-6798-5p, hsa-miR-146a-5p, hsa-let-7g-3p, hsa-miR-4729, hsa-miR-548p, hsa-miR-5706,
hsa-miR-548aj-3p, hsa-miR-375-3p, hsa-miR-2355-5p, hsa-miR-301a-3p, hsa-miR-6828-5p, hsa-miR-7113-3p, hsa-miR-9500, hsa-miR-525-5p, hsa-miR-6777-3p, hsa-miR-152-3p, hsa-miR-7-2-3p, hsa-miR-4434, hsa-miR-6788-3p, hsa-miR-6133, hsa-miR-19b-3p, hsa-miR-126-5p, hsa-miR-548ah-3p, hsa-miR-212-5p, hsa-miR-93-3p, hsa-miR-6884-5p, hsa-miR-4672, hsa-miR-766-3p, hsa-miR-6820-3p, hsa-miR-4698, hsa-miR-21-5p,
hsa-miR-656-3p, hsa-miR-4485-5p, hsa-miR-548ae-3p, hsa-miR-4679, hsa-miR-302b-5p, hsa-miR-6868-3p, hsa-miR-6785-5p, hsa-miR-4436b-5p, hsa-miR-649, hsa-miR-605-3p, hsa-let-7a-2-3p, hsa-miR-490-3p, hsa-miR-4774-5p, hsa-miR-4525, hsa-miR-545-3p, hsa-miR-6513-3p, hsa-miR-5100, hsa-miR-145-3p, hsa-miR-6838-3p, hsa-miR-505-3p, hsa-miR-944, hsa-miR-1248, hsa-miR-8485, hsa-miR-4643, hsa-miR-4649-3p,
hsa-miR-4441, hsa-miR-625-5p, hsa-miR-558, hsa-miR-526b-5p, hsa-miR-6815-5p, hsa-miR-6746-5p, hsa-miR-6782-3p, hsa-miR-495-3p, hsa-miR-195-5p, hsa-miR-130a-5p, hsa-miR-103a-3p, hsa-miR-328-3p, hsa-miR-4478, hsa-miR-548q, hsa-miR-4723-5p, hsa-miR-223-5p, hsa-miR-4287, hsa-miR-371b-5p, hsa-miR-5698, hsa-miR-6750-5p, hsa-miR-7158-3p, hsa-miR-142-3p, hsa-miR-1228-3p, hsa-miR-5688, hsa-miR-218-5p,
hsa-miR-4423-5p, hsa-miR-6747-3p, hsa-miR-1245a, hsa-miR-4528, hsa-miR-212-3p, hsa-miR-3152-5p, hsa-miR-548x-3p, hsa-miR-6837-5p, hsa-miR-92a-3p, hsa-miR-6771-5p, hsa-miR-6878-5p, hsa-miR-6857-3p, hsa-miR-4307, hsa-miR-5696, hsa-miR-539-3p, hsa-miR-4687-3p, hsa-miR-3941, hsa-miR-1275, hsa-miR-4310, hsa-miR-6504-3p, hsa-miR-664b-3p, hsa-miR-6727-3p, hsa-miR-4725-3p, hsa-miR-6071, hsa-miR-520c-3p,
hsa-miR-455-3p, hsa-miR-4447, hsa-miR-4668-3p
